Organism: Rattus norvegicus
Source: miRDB v6.0
Method: targets predicted by MirTarget, scored from 50 to 100; a score above 80 is most likely real

Predicted targets, score 80 to 90 (33):
Acvr2a Ap1s2 Cep57 Clic5 Cul4b Cxxc1 Eif5a2 Gimap5 Lum Mag Mbnl3 Mc4r Mmd Mrfap1 Nup153 Nxpe4 Oprk1 Pdcl3 Prc1 Qdpr Retreg1 Sds Sec24b Sike1 Slc2a2
Socs1 Tacc1 Timm23 Tmem243 Tom1l1 Wdr82 Zfp410 Zfp819

Predicted targets, score 90 to 100 (21):
Aak1, Ankrd29, Arl13b, Cert1, Dnajb9, Efcab7, Gnpnat1, Gpm6b, Gspt1, Hemgn, Klf11, Nop10, Rab35, Rcor1, Rfx7, Rims2, Snx5, Tefm, Tnrc6b, Vhl, Zfp518a

Transcript models since retired from RefSeq, score 80 or more (1):
- NM_001109161

microRNA: rno-miR-218a-1-3p
